MRPS12 (Saccharomyces cerevisiae): relations recorded in curated interaction databases

MRPS12 interacts with CCR4 (BioGRID) [PMID 29158339]; COX20 (BioGRID) [PMID 27550809]; COX4 (BioGRID) [PMID 23864706]; MRP1 (IntAct) [PMID 16429126, 16554755]; MRPS16 (IntAct) [PMID 16429126, 16554755]; MRPS17 (IntAct/BioGRID) [PMID 16429126, 16554755]; MRPS28 (IntAct) [PMID 16429126, 16554755]; MRPS35 (IntAct/BioGRID) [PMID 16429126, 16554755]; MRPS5 (IntAct/BioGRID) [PMID 16429126, 16554755]; MRPS9 (IntAct) [PMID 16429126, 16554755]; NAB2 (BioGRID) [PMID 19840948]; SLF1 (BioGRID) [PMID 22271760]; SSA2 (IntAct) [PMID 19536198].
MRPS12 is in a complex with EHD3 (IntAct) [PMID 14681455, 25609543, 28154081]; MRP1 (IntAct) [PMID 14681455, 25609543, 28154081]; MRPS16 (IntAct) [PMID 14681455, 25609543, 28154081]; MRPS17 (IntAct) [PMID 14681455, 25609543, 28154081]; MRPS28 (IntAct) [PMID 14681455, 25609543, 28154081]; MRPS35 (IntAct) [PMID 14681455, 25609543, 28154081]; MRPS5 (IntAct) [PMID 14681455, 25609543, 28154081]; MRPS9 (IntAct) [PMID 14681455, 25609543, 28154081].